MRPL18
Homo sapiens, miEAA, NPInter mature

microRNAs (6):
- hsa-miR-1247-5p
- hsa-miR-196b-3p
- hsa-miR-380-3p
- hsa-miR-563
- hsa-miR-604
- hsa-miR-639
